# Intrinsic Apoptotic Signaling Pathway (GO:0097193)

Organism: Homo sapiens
Source: Enrichr library GO Biological Process 2026
Set type: genes annotated to a Gene Ontology biological process
Resource: http://www.geneontology.org/

Genes (124):
DDX3X, ATM, HINT1, PYCARD, TNF, BBC3, CUL2, DAB2IP, PRODH, CASP9, PRKCD, BAD, HIC1, CYCS, CUL3, BCL2L10, BCL2L11, CRIP1, BRSK2, TRIB3, MLLT11, AIFM1, DNAJC10, APAF1, E2F1,
PRKDC, TMEM238L, TNFRSF1B, SFN, TMEM117, TRAF2, PPP1R15A, DIABLO, BCL2L2, CASP3, PPP1R13B, MCL1, ZNF622, HIP1R, JMY, STK24, IFI27L1, ERO1A, FNIP2, TP73, SIVA1, TNFRSF10B, MSH6, CASP2, IFI6,
BAK1, IFI27L2, DDX5, CD24, CARD8, SELENOK, MYBBP1A, BRCA1, BIRC3, POU4F1, TNFRSF1A, PMAIP1, ATP2A1, DDIT3, HSPE1, ERN1, BIRC2, TOPORS, BAX, EPHA2, BCL2L1, CLU, IKBKE, ARL6IP5, LOC122513141,
MOAP1, QRICH1, TRAF5, BCL2A1, STK11, NLRP1, HIPK2, RRP8, GSKIP, CYP1B1, CASP4, ERN2, CUL1, BAG6, ITPR1, CHAC1, CUL4A, BOK, ABL1, BCL2, CASP7, PML, CUL5, MAP3K5, CEBPB,
CIDEB, ATP2A3, CHEK2, HTRA2, ZNF385B, FHIT, UACA, CDKN1A, LAPTM5, IFI16, TRADD, LGALS12, CASP6, TP53, PDK2, ATF4, BNIP3, PDK1, SCN2A, RNF186, POU4F2, TP53BP2, IFI27, RIPK1
